GO term: cotranslational protein targeting to membrane
Species: Canis lupus familiaris
Database: Gene Ontology annotations
Description: The targeting of proteins to a membrane that occurs during translation. The transport of most secretory proteins, particularly those with more than 100 amino acids, into the endoplasmic reticulum lumen occurs in this manner, as does the import of some proteins into mitochondria.
Identifier: GO:0006613
Synonyms: cotranslational membrane targeting; cotranslational protein membrane targeting; cotranslational protein-membrane targeting
Parent terms: is a protein targeting to membrane
Child terms with annotated genes: SRP-dependent cotranslational protein targeting to membrane (43)
Aspect: biological process
Evidence codes: IEA electronic annotation; ISS sequence or structural similarity

Genes annotated directly (2):
- SEC61A1 (SEC61 translocon subunit alpha 1): involved in, IEA; ISS
- ARL6IP1 (ARL6 interacting reticulophagy regulator 1): involved in, IEA

Further genes annotated to more specific terms (42):
- A0A8I3NW09
- A0A8I3NZ58
- A0A8I3PB37
- A0A8I3PEA7
- A0A8I3Q8C5
- A0A8I3RQW3
- Canis lupus familiaris (dog) Metazoan signal recognition particle RNA (ENSCAFG00000041229.2, ENSCAFG00040022706.1, ENSCAFG00845019535.1)
- Canis lupus familiaris (dog) Metazoan signal recognition particle RNA (ENSCAFG00000041444.2, ENSCAFG00030013957.1, ENSCAFG00040017535.1, ENSCAFG00845028701.1)
- Canis lupus familiaris (dog) Metazoan signal recognition particle RNA (ENSCAFG00000042153.2, ENSCAFG00845027846.1)
- Canis lupus familiaris (dog) Metazoan signal recognition particle RNA (ENSCAFG00000042196.2, ENSCAFG00030020076.1, ENSCAFG00040019631.1, ENSCAFG00845026798.1)
- Canis lupus familiaris (dog) Metazoan signal recognition particle RNA (ENSCAFG00000042237.2, ENSCAFG00040017067.1, ENSCAFG00845006614.1)
- Canis lupus familiaris (dog) Metazoan signal recognition particle RNA (ENSCAFG00000042252.2, ENSCAFG00030010340.1, ENSCAFG00040007228.1, ENSCAFG00845023427.1)
- Canis lupus familiaris (dog) Metazoan signal recognition particle RNA (ENSCAFG00000042373.2, ENSCAFG00030001011.1, ENSCAFG00845017372.1)
- Canis lupus familiaris (dog) Metazoan signal recognition particle RNA (ENSCAFG00000042820.2, ENSCAFG00030012587.1, ENSCAFG00040019941.1, ENSCAFG00845030461.1)
- Canis lupus familiaris (dog) Metazoan signal recognition particle RNA (ENSCAFG00000042920.2, ENSCAFG00030013681.1, ENSCAFG00040013118.1, ENSCAFG00845027805.1)
- Canis lupus familiaris (dog) Metazoan signal recognition particle RNA (ENSCAFG00000045185.2, ENSCAFG00845007298.1)
- Canis lupus familiaris (dog) Metazoan signal recognition particle RNA (ENSCAFG00000045780.2, ENSCAFG00040011603.1, ENSCAFG00845017566.1)
- Canis lupus familiaris (dog) Metazoan signal recognition particle RNA (ENSCAFG00000047230.2, ENSCAFG00030014736.1, ENSCAFG00040017318.1, ENSCAFG00845017955.1)
- Canis lupus familiaris (dog) Metazoan signal recognition particle RNA (ENSCAFG00000048994.2, ENSCAFG00030002007.1, ENSCAFG00040003592.1, ENSCAFG00845004844.1)
- Canis lupus familiaris (dog) Metazoan signal recognition particle RNA (ENSCAFG00000049202.2, ENSCAFG00030012750.1, ENSCAFG00040023163.1, ENSCAFG00845030746.1)
- Canis lupus familiaris (dog) Metazoan signal recognition particle RNA (ENSCAFG00000049651.2, ENSCAFG00030000723.1, ENSCAFG00040007484.1, ENSCAFG00845000305.1)
- Canis lupus familiaris (dog) Metazoan signal recognition particle RNA (ENSCAFG00000055364.1, ENSCAFG00030000284.1, ENSCAFG00040002834.1, ENSCAFG00845002520.1)
- Canis lupus familiaris (dog) Metazoan signal recognition particle RNA (ENSCAFG00030016144.1, ENSCAFG00845027950.1)
- Canis lupus familiaris (dog) Metazoan signal recognition particle RNA (ENSCAFG00040017988.1, ENSCAFG00845027990.1)
- Canis lupus familiaris (dog) Metazoan signal recognition particle RNA (ENSCAFG00040018826.1, ENSCAFG00845029416.1)
- LOC102151683 (signal recognition particle 14 kDa protein-like)
- LOC102155595 (signal recognition particle 14 kDa protein-like)
- RN7SL1 (RNA, 7SL, cytoplasmic 1)
- SEC61A2 (SEC61 translocon subunit alpha 2)
- SEC61B (SEC61 translocon subunit beta)
- SEC63 (SEC63 homolog, protein translocation regulator)
- SRP14 (signal recognition particle 14)
- SRP19 (signal recognition particle 19)
- SRP54 (signal recognition particle 54)
- SRP68 (signal recognition particle 68)
- SRP72 (signal recognition particle 72)
- SRP9 (signal recognition particle 9)
- SRPRA (SRP receptor subunit alpha)
- SSR3 (signal sequence receptor subunit 3)
- TRAM1 (translocation associated membrane protein 1)
- TRAM1L1 (translocation associated membrane protein 1 like 1)
- TRAM2 (translocation associated membrane protein 2)
